Hepatitis C virus isolate HC-J1: curated Gene Ontology annotations
Source: UniProt-GOA
Evidence codes: IDA direct assay; IEP expression pattern; IPI physical interaction; ISS sequence or structural similarity; TAS traceable author statement

negative regulation of ERK1 and ERK2 cascade (biological process, GO:0070373)
- Q03463 (Genome polyprotein): involved in, IDA PMID:17567694

negative regulation of MyD88-dependent toll-like receptor signaling pathway (biological process, GO:0034125)
- Q03463: involved in, TAS PMID:17567694

negative regulation of interferon-alpha production (biological process, GO:0032687)
- Q03463: involved in, IEP PMID:17567694

negative regulation of interleukin-6 production (biological process, GO:0032715)
- Q03463: involved in, IDA PMID:17567694

negative regulation of toll-like receptor 2 signaling pathway (biological process, GO:0034136)
- Q03463: involved in, IDA PMID:17567694

negative regulation of toll-like receptor 4 signaling pathway (biological process, GO:0034144)
- Q03463: involved in, IDA PMID:17567694

negative regulation of toll-like receptor 7 signaling pathway (biological process, GO:0034156)
- Q03463: involved in, IDA PMID:17567694

negative regulation of toll-like receptor 9 signaling pathway (biological process, GO:0034164)
- Q03463: involved in, IDA PMID:17567694

positive regulation of interferon-beta production (biological process, GO:0032728)
- Q03463: involved in, IEP PMID:17567694

positive regulation of triglyceride biosynthetic process (biological process, GO:0010867)
- Q03463: involved in, IDA PMID:23861867

symbiont-mediated activation of host transcription (biological process, GO:1990216)
- Q03463: involved in, IDA (has input UniProtKB:P19793) PMID:11915042

symbiont-mediated suppression of host PKR/eIFalpha signaling (biological process, GO:0039580)
- Q03463: involved in, IDA PMID:17567694

symbiont-mediated suppression of host transcription (biological process, GO:0039653)
- Q03463: involved in, IDA (has input UniProtKB:P11498) PMID:23861867

ATP hydrolysis activity (molecular function, GO:0016887)
- Q03463: enables, ISS

calcium-dependent protein binding (molecular function, GO:0048306)
- Q03463: enables, IPI with UniProtKB:Q9H2X3 PMID:12609975

nuclear retinoid X receptor binding (molecular function, GO:0046965)
- Q03463: enables, IPI with UniProtKB:P19793 PMID:11915042

protein binding (molecular function, GO:0005515)
- Q03463: enables, IPI with UniProtKB:P07237 PMID:23861867; enables, IPI with UniProtKB:O95292-1 PMID:19515777; enables, IPI with UniProtKB:Q9P0L0 PMID:19515777

ribonucleoside triphosphate phosphatase activity (molecular function, GO:0017111)
- Q03463: enables, ISS

host cell cytoplasm (cellular component, GO:0030430)
- Q03463: located in, IDA PMID:23861867; located in, ISS; located in, IDA PMID:11915042

host cell endoplasmic reticulum (cellular component, GO:0044165)
- Q03463: located in, IDA PMID:17567694

host cell endoplasmic reticulum membrane (cellular component, GO:0044167)
- Q03463: located in, ISS

host cell lipid droplet (cellular component, GO:0044186)
- Q03463: located in, ISS

host cell mitochondrial membrane (cellular component, GO:0044191)
- Q03463: located in, ISS

host cell mitochondrion (cellular component, GO:0033650)
- Q03463: located in, ISS

host cell nucleus (cellular component, GO:0042025)
- Q03463: located in, ISS; located in, IDA PMID:11915042

host cell plasma membrane (cellular component, GO:0020002)
- Q03463: located in, ISS

host intracellular membrane-bounded organelle (cellular component, GO:0033648)
- Q03463: located in, IDA PMID:17567694
